Compound: FELODIPINE
Species: Homo sapiens
Database: DGIdb

Targets (17):
- ABCB1 (ATP binding cassette subfamily B member 1): PharmGKB
- ABCG2 (ATP binding cassette subfamily G member 2 (JR blood group)): PharmGKB
- CACNA1C (calcium voltage-gated channel subunit alpha1 C): blocker; ChEMBL, PharmGKB, TdgClinicalTrial
- CACNA1D (calcium voltage-gated channel subunit alpha1 D): blocker; ChEMBL, TdgClinicalTrial
- CACNA1F (calcium voltage-gated channel subunit alpha1 F): blocker; ChEMBL
- CACNA1S (calcium voltage-gated channel subunit alpha1 S): blocker; ChEMBL, TdgClinicalTrial
- CACNA2D1 (calcium voltage-gated channel auxiliary subunit alpha2delta 1): TEND, TdgClinicalTrial
- CACNB2 (calcium voltage-gated channel auxiliary subunit beta 2): TdgClinicalTrial
- CFTR (CF transmembrane conductance regulator): activator; GuideToPharmacology
- CYP3A4 (cytochrome P450 family 3 subfamily A member 4): PharmGKB
- CYP3A5 (cytochrome P450 family 3 subfamily A member 5): PharmGKB
- GMNN (geminin DNA replication inhibitor): DTC
- LEP (leptin): NCI
- MAPT (microtubule associated protein tau): DTC
- MYO9B (myosin IXB): NCI
- NR3C2 (nuclear receptor subfamily 3 group C member 2): inhibitor; ChEMBL
- SLC25A20 (solute carrier family 25 member 20): TTD
